X chromosome
Sus scrofa, Gene Ontology annotations

The sex chromosome present in both sexes of species in which the male is the heterogametic sex. Two copies of the X chromosome are present in each somatic cell of females and one copy is present in males.

Identifier: GO:0000805
Parent terms: is a sex chromosome
Child terms with annotated genes: Barr body (3)
Aspect: cellular component
Evidence codes: IEA electronic annotation

Genes annotated directly (2):
- CDK2 (cyclin dependent kinase 2): located in, IEA
- SIN3B (SIN3 transcription regulator family member B): located in, IEA

Further genes annotated to more specific terms (3):
- SMCHD1 (structural maintenance of chromosomes flexible hinge domain containing 1)
- MACROH2A2 (macroH2A.2 histone)
- LRIF1 (ligand dependent nuclear receptor interacting factor 1)
